Cell type: Dendritic cell, Umbilical cord blood
Species: Homo sapiens
Database: CellMarker 2.0
Cell Ontology: CL:0000451
Papers: In vitro generation of functional dendritic cells differentiated from CD34 negative cells isolated from human umbilical cord blood. Cell biology international 2015 (PMID 25976739)
Tissue: Umbilical cord blood
Condition: normal

Marker genes (1):
- CD34 (CD34 molecule): experiment (PMID 25976739)
